Organism: Homo sapiens
Source: Harmonizome dataset PID Pathways
Set type: pathway
Association: protein-pathway associations from curated pathways
Measurement: association by literature curation

Genes (22):
- CAV1 (caveolin 1)
- CAV3 (caveolin 3)
- CRK (CRK proto-oncogene, adaptor protein)
- CRKL (CRK like proto-oncogene, adaptor protein)
- CSNK2A1 (casein kinase 2 alpha 1)
- ELK1 (ETS transcription factor ELK1)
- FOS (Fos proto-oncogene, AP-1 transcription factor subunit)
- GRB2 (growth factor receptor bound protein 2)
- IFNG (interferon gamma)
- ITGAV (integrin subunit alpha V)
- JAK1 (Janus kinase 1)
- JUN (Jun proto-oncogene, AP-1 transcription factor subunit)
- PDGFRA (platelet derived growth factor receptor alpha)
- PIK3CA (phosphatidylinositol-4,5-bisphosphate 3-kinase catalytic subunit alpha)
- PIK3R1 (phosphoinositide-3-kinase regulatory subunit 1)
- PLCG1 (phospholipase C gamma 1)
- RAPGEF1 (Rap guanine nucleotide exchange factor 1)
- SHB (SH2 domain containing adaptor protein B)
- SHC1 (SHC adaptor protein 1)
- SHF (Src homology 2 domain containing F)
- SOS1 (SOS Ras/Rac guanine nucleotide exchange factor 1)
- SRF (serum response factor)

Set: PDGFR-alpha signaling pathway
Link: http://public.ndexbio.org/#/network/c66cc833-6194-11e5-8ac5-06603eb7f303
